# umbilical cord hemorrhage

Organism: Mus musculus
Source: Mouse Genome Informatics, Mammalian Phenotype annotations of single-gene genotypes

bleeding into or from the umbilical cord

Genes whose perturbation gives this phenotype (1):
- F9 (coagulation factor IX): F9<tm1Emg>/Y PMID:9639513

Identifier: MP:0012305
Synonyms: umbilical cord bleeding; umbilical cord haemorrhage
Parent terms: is a abnormal umbilical cord morphology
